Organism: Candidozyma auris
Source: Gene Ontology annotations
Aspect: cellular component
Evidence codes: IEA electronic annotation

Genes annotated directly (3):
- B9J08_002539: part of, IEA
- B9J08_001960: part of, IEA
- B9J08_004301: part of, IEA

GO term: delta DNA polymerase complex
A multimeric DNA polymerase enzyme complex which differs in composition amongst species; in humans it is a heterotetramer of four subunits of approximately 125, 50, 68 and 12kDa, while in S. cerevisiae, it has three different subunits which form a heterotrimer, and the active enzyme is a dimer of this heterotrimer. Functions in DNA replication, mismatch repair and excision repair.
Identifier: GO:0043625
Synonyms: delta-DNA polymerase complex
Parent terms: is a DNA polymerase complex; is a nuclear protein-containing complex; part of nuclear replisome
